GMP reductase complex
Homo sapiens, Enrichr library Jensen COMPARTMENTS

Set type: proteins located in a subcellular compartment
Resource: http://compartments.jensenlab.org/

Genes (22):
AMPD2, AMPD3, AREG, DECR1, GDA, GKN1, GMPR, GMPR2, HPRT1, KRT14, KRT20, KRT8, MAT2A, MITF, MPO, NPR1, NPTXR, PHB1, RHOC, SELENBP1, TMEM37, UCP1
